Kinase: PIK3R4 (phosphoinositide-3-kinase regulatory subunit 4)
Species: Homo sapiens
Database: KEA3, PhosD.All library
Content: substrates predicted by PhosD

Predicted substrates (49):
- ABL1 (ABL proto-oncogene 1, non-receptor tyrosine kinase)
- AFAP1 (actin filament associated protein 1)
- AKT1 (AKT serine/threonine kinase 1)
- AKT3 (AKT serine/threonine kinase 3)
- CAMK1 (calcium/calmodulin dependent protein kinase I)
- CAMK1D (calcium/calmodulin dependent protein kinase ID)
- CAMK4 (calcium/calmodulin dependent protein kinase IV)
- CHUK (component of inhibitor of nuclear factor kappa B kinase complex)
- CYTH1 (cytohesin 1)
- DAB2 (DAB adaptor protein 2)
- EGFR (epidermal growth factor receptor)
- EPHA8 (EPH receptor A8)
- ERBB2 (erb-b2 receptor tyrosine kinase 2)
- ERBB4 (erb-b2 receptor tyrosine kinase 4)
- FYN (FYN proto-oncogene, Src family tyrosine kinase)
- GRK2 (G protein-coupled receptor kinase 2)
- GSK3A (glycogen synthase kinase 3 alpha)
- IBTK (inhibitor of Bruton tyrosine kinase)
- IGF1R (insulin like growth factor 1 receptor)
- IKBKB (inhibitor of nuclear factor kappa B kinase subunit beta)
- INSR (insulin receptor)
- IRAK1 (interleukin 1 receptor associated kinase 1)
- IRS1 (insulin receptor substrate 1)
- KRIT1 (KRIT1 ankyrin repeat containing)
- LCK (LCK proto-oncogene, Src family tyrosine kinase)
- LYN (LYN proto-oncogene, Src family tyrosine kinase)
- MAPK1 (mitogen-activated protein kinase 1)
- MAPK3 (mitogen-activated protein kinase 3)
- MTOR (mechanistic target of rapamycin kinase)
- NUMB (NUMB endocytic adaptor protein)
- PDPK1 (3-phosphoinositide dependent protein kinase 1)
- PIK3C3 (phosphatidylinositol 3-kinase catalytic subunit type 3)
- PIK3CA (phosphatidylinositol-4,5-bisphosphate 3-kinase catalytic subunit alpha)
- PIK3CB (phosphatidylinositol-4,5-bisphosphate 3-kinase catalytic subunit beta)
- PLCB1 (phospholipase C beta 1)
- PLD2 (phospholipase D2)
- PRKCB (protein kinase C beta)
- PRKCD (protein kinase C delta)
- PRKCQ (protein kinase C theta)
- PRKCZ (protein kinase C zeta)
- PRKDC (protein kinase, DNA-activated, catalytic subunit)
- PTK2B (protein tyrosine kinase 2 beta)
- RAF1 (Raf-1 proto-oncogene, serine/threonine kinase)
- RASGRP3 (RAS guanyl releasing protein 3)
- SGK1 (serum/glucocorticoid regulated kinase 1)
- SHC1 (SHC adaptor protein 1)
- SRC (SRC proto-oncogene, non-receptor tyrosine kinase)
- TIAM1 (TIAM Rac1 associated GEF 1)
- UVRAG (UV radiation resistance associated)
